Organism: Homo sapiens
Source: Harmonizome dataset PFOCR Pathway Figure Associations 2024
Set type: pathway
Association: protein-pathway associations extracted from figures in published literature
Measurement: association by literature curation

Genes (7):
TSEN2, TSEN15, TSEN34, TSEN54, SEPSECS, PSTK, RARS2

Gene list: PMC3159098__F2
Different RNA processing events in mammals (Pathway Figure Optical Character Recognition, )
Study: PMC3159098
Link: https://pfocr.wikipathways.org/figures/PMC3159098__F2.html
